# Charcot-Marie-Tooth disease axonal type 2C

Organism: Rattus norvegicus
Source: Rat Genome Database disease ontology annotations
Evidence codes: ISO sequence orthology

A Charcot-Marie-Tooth disease type 2 that has material basis in heterozygous mutation in the TRPV4 gene on chromosome 12q24.

Genes annotated directly (3):
- Gdap1 (ganglioside-induced differentiation-associated-protein 1): ISO PMID:21365284
- Nefh (neurofilament heavy chain): ISO from ClinVar PMID:25741868
- Trpv4 (transient receptor potential cation channel, subfamily V, member 4): ISO from OMIM; ISO from ClinVar PMID:10463355; ISO from CTD PMID:20037586

Identifier: DOID:0110182
Synonyms: autosomal cominant axonal Charcot-Marie-Tooth disease type 2C; autosomal dominant axonal Charcot-Marie-Tooth disease, type 2C; autosomal dominant Charcot-Marie-Tooth disease type 2C; Charcot-Marie-Tooth disease type 2C; Charcot-Marie-Tooth neuropathy, type 2C; CMT2C
Parent terms: is a Charcot-Marie-Tooth disease type 2; is a autosomal dominant disease
